Organism: Homo sapiens
Source: Gene Ontology annotations
Aspect: molecular function
Evidence codes: IDA direct assay; IEA electronic annotation; IMP mutant phenotype; ISS sequence or structural similarity; NAS non-traceable author statement; TAS traceable author statement

Genes annotated directly (5):
- ABCC8 (ATP binding cassette subfamily C member 8): contributes to, NAS PMID:28842488 | enables, TAS
- ABCC9 (ATP binding cassette subfamily C member 9): contributes to, NAS PMID:28842488
- KCNJ10 (potassium inwardly rectifying channel subfamily J member 10): enables, TAS PMID:8995301
- KCNJ11 (potassium inwardly rectifying channel subfamily J member 11): enables, NAS PMID:28842488; IEA; ISS
- KCNJ8 (potassium inwardly rectifying channel subfamily J member 8): enables, IDA PMID:20558321; IMP PMID:21836131; IMP PMID:24700710; NAS PMID:28842488; 1 more

GO term: ATP-activated inward rectifier potassium channel activity
Enables the transmembrane transfer of a potassium ion by an inwardly-rectifying voltage-gated channel, where the inward rectification is due to a voltage-dependent block of the channel pore by ATP. An inwardly rectifying current-voltage relation is one where at any given driving force the inward flow of K+ ions exceeds the outward flow for the opposite driving force.
Identifier: GO:0015272
Parent terms: is a inward rectifier potassium channel activity
